Malabsorption
Homo sapiens, DisGeNET, all sources

UMLS: C3714745
Class: Finding

Score 0.1 to 0.3 (175):
AGA, AK2, APC, FAS, ATP7A, B2M, BMPR1A, BTK, C4A, CAV1, CD79A, CD79B, CFTR, CCR1, CCR6, CCN2, CTNNB1, CYBA, CYBB, CYP27A1, CD55, DKC1, DMP1, DNMT3B, TYMP,
ELN, ERCC2, F5, FLNA, CBLIF, GLA, MSH6, GTF2I, HBB, HELLS, HLA-B, HLA-DRB1, HPGD, IGHM, IGLL1, IL10, IL12A, IRF5, JAK2, KRAS, LIG4, LIMK1, EPCAM, MEFV, CIITA,
MLH1, MPI, MSH2, MT-CO1, MT-CO2, MT-CO3, MT-ND1, MT-ND4, MT-ND5, MT-ND6, MTTP, MT-TE, MT-TF, MT-TH, MT-TK, MT-TL1, MT-TQ, MT-TS1, MT-TS2, MT-TW, MYD88, NCF2, NCF4, OCRL, PARN,
PCSK1, ENPP1, PEX1, PEX6, PEX10, PEX12, PEX13, PEX14, ABCB4, PIK3CA, PIK3R1, PMS1, PMS2, POLG, PEX19, PEX2, PEX5, RFC2, RFX5, RFXAP, RMRP, RPS20, SAA1, SI, SLC2A2,
SLC5A1, SLCO2A1, AKR1D1, SRP54, STAT4, STX1A, TCF3, TERC, TERT, TGFB1, TGFBR2, TLR4, KDM6A, CLIP2, WFS1, XRCC4, KMT2D, KLRC4, PEX3, RFXANK, PEX11B, BAZ1B, RECQL4, PEX16, ADAMTS3,
GTF2IRD1, LPIN2, ZBTB24, HYOU1, SRCAP, SPINK5, CLCA4, FAN1, PMPCA, VPS13A, TINF2, TBL2, MLH3, BLNK, SH3KBP1, NEUROG3, FOXP3, SBDS, DCTN4, RTEL1, ERAP1, NSUN2, WRAP53, SLC29A3, NOP10,
SLC39A4, NHP2, PEX26, LRRC8A, TRMT5, SEMA4A, CYBC1, EFL1, FAT4, USB1, CTC1, HSD3B7, CDCA7, SLC46A1, DNAJC21, CCBE1, IL23R, ARX, UBR1, RFX6, UBAC2, SLC6A19, CISD2, NCF1, IL12A-AS1
